Gene list: negative regulation of protein dephosphorylation (GO:0035308)
Species: Caenorhabditis elegans
Database: WormEnrichr library Coexpression Predicted GO Biological Process 2018
Set type: genes predicted for the term from their co-expression with genes already linked to it

Genes (100):
srh-301 rbm-22 ubc-18 F18E3.10 Y39B6A.3 gfl-1 ccnk-1 lsm-6 mdf-2 cdd-2 kbp-1 rad-23 F56F11.4 hsb-1 pen-2 mrg-1 dhfr-1 sftd-3 ran-1 sftb-6 cfap-20 szy-2 smo-1 cyb-1 lsm-1
zhp-3 K08E4.2 fndc-1 bud-31 taf-13 ZK512.4 lgg-3 rab-10 T13F2.2 vps-28 serp-1.2 lsm-7 baf-1 blos-1 W09G3.8 taf-10 memb-2 kbp-2 mvb-12 npp-18 mif-3 tsp-12 mis-12 ubl-5 psf-1
M106.7 pcn-1 cyn-12 cpsf-4 Y94A7B.11 F49C12.11 cyn-10 snr-4 ssup-72 cfim-1 dad-1 asp-19 W04C9.2 psf-2 abt-6 pbs-7 apc-11 rpb-7 arv-1 snap-1 blos-4 ubc-9 let-70 rnp-4 snr-6
rpa-2 rpb-9 gut-2 snrp-3 rpb-4 pmlr-1 cks-1 Y57E12AL.6 bath-41 rsp-4 dlc-1 C01A2.4 spcs-2 prel-1 gtf-2F2 rfc-3 phip-1 bir-1 skr-2 snr-5 snu-13 rsp-6 dpy-30 rbx-1 prps-1
